Set: tungstate
Species: Homo sapiens
Database: Harmonizome dataset CTD Gene-Chemical Interactions
Description: A divalent inorganic anion obtained by removal of both protons from tungstic acid. (Chemical Entities of Biological Interest Ontology, CHEBI_46502)
Link: http://ctdbase.org/detail.go?type=chem&acc=C045951
Set type: chemical
Association: gene-chemical associations by manual literature curation
Measurement: association by literature curation

Genes (9):
- AOX1 (aldehyde oxidase 1)
- CA1 (carbonic anhydrase 1)
- CA2 (carbonic anhydrase 2)
- CA4 (carbonic anhydrase 4)
- CA5A (carbonic anhydrase 5A)
- CA9 (carbonic anhydrase 9)
- G6PC1 (glucose-6-phosphatase catalytic subunit 1)
- IVL (involucrin)
- PAPSS1 (3'-phosphoadenosine 5'-phosphosulfate synthase 1)
